Set: Myelomonocytic Leukemia
Species: Homo sapiens
Database: Enrichr library GeDiPNet 2023
Set type: genes associated with a disease
Resource: http://gedipnet.bicnirrh.res.in/

Genes (30):
ARHGAP26, ASXL1, CBFB, CBL, CSF2, DNMT3A, ETV6, EZH2, FLT3, GATA2, JAK3, KDM6A, KIT, KMT2A, KRAS, MYH11, NF1, NRAS, PDGFRB, PTPN11, RAC2, RRAS, RRAS2, RUNX1, SAMD9L,
SETBP1, SH2B3, SRSF2, TET2, ZRSR2
